Organism: Homo sapiens
Source: Enrichr library Rare Diseases AutoRIF ARCHS4 Predictions
Set type: genes associated with a disease
Resource: https://amp.pharm.mssm.edu/geneshot/

Genes (200):
CYBB, IRF9, TNIP1, CYBA, NADK, NFKB2, HLA-E, TRIM25, CYTH4, MYD88, ADCY7, NFKBIE, ACSL1, NPL, VASP, SQOR, ITGAX, ARHGAP25, PARP10, FGR, TOM1, IRF5, HCK, DOCK2, LITAF,
APOBR, C1QC, MOB3C, PLEKHO2, SLC43A2, APOL6, AP5B1, DHX58, WAS, ELF4, LILRB4, IFI35, C5AR1, CD53, LRRC25, HLA-DMB, TBXAS1, PARVG, NCF1B, CD48, IFIH1, RIN3, PSD4, HLA-DRB1, AKNA,
EPSTI1, NINJ1, LILRB2, MYO1F, TEP1, RHOG, ICAM1, CEBPB, SH3BP1, THEMIS2, TLR8, FCGRT, MYO1G, STXBP2, TYROBP, PSAP, TRAF1, FGD2, NLRC5, APBB1IP, GPR132, SPI1, LILRA6, CD163, LCP2,
OAS1, EMILIN2, APOL3, PTPN6, CTSH, NCF1C, C3AR1, FMNL1, FCGR2B, SIGLEC1, RELB, NCF4, IL4R, MYO9B, ADA2, PARP12, FERMT3, GPSM3, SLAMF7, ARHGAP4, TNFRSF1B, ZC3H12A, IRF1, EHBP1L1, HLA-DPB1,
CYTH1, PILRA, TNFRSF14, GBP2, HLA-A, UNC93B1, VAV1, TNFAIP8, STX11, LSP1, ALOX5, PPM1M, MPEG1, SECTM1, SBNO2, ARAP1, PPP1R18, ARHGAP45, HCLS1, CCR5, TCIRG1, AQP9, STAT5A, MX2, DOCK8,
PARP14, HELZ2, PRKCD, PTAFR, RASSF5, SAMHD1, GRN, RUNX3, TAP1, SUSD6, CCR1, EFHD2, LGALS9, ARHGAP30, TMEM127, STAT6, TNFAIP2, OAS2, LILRB1, FCER1G, NCKAP1L, TLR2, LAPTM5, SIGLEC9, TYMP,
PIK3R5, TFEB, NCF2, LILRB5, SMAP2, OGFR, OSCAR, CD274, CTSZ, EHD1, LYN, GMIP, NFKB1, ARRB2, MGAT1, ADGRE2, ADORA2A, CORO1A, CSF2RB, HLA-B, PLEKHO1, LCP1, TRIM22, PLCB2, RNF19B,
AMPD3, IL6R, WIPF1, CD68, IFI30, MAN2B1, SLC15A3, RPS6KA1, BCL3, GPR84, ADAM8, CD4, AOAH, NCF1, IRF7, LILRB3, ARHGAP27, IFNGR2, CTSS, NOD2, CSF1R, PIK3AP1, DTX3L, CCDC88B, IL10RA

Set: Whitaker syndrome
